Disease: myoglobinuria
Species: Caenorhabditis elegans
Database: Alliance of Genome Resources disease annotations
Description: A myopathy that is characterized by an increased urinary excretion of myoglobin.
Identifier: DOID:0080108
Synonyms: myoglobinurias
Parent terms: is a myopathy; is a Rhabdomyolysis
Evidence codes: IEA electronic annotation

Associated genes (2):
- lpin-1 (LNS2/PITP domain-containing protein): implicated via orthology, IEA based on LPIN1 (Hsa), PAH1 (Sce)
- gsr-1 (Glutathione reductase, mitochondrial): marker via orthology, IEA based on Gsr (Rno)
